# Hashimoto'S Encephalitis

Organism: Homo sapiens
Source: Harmonizome dataset DisGeNET Gene-Disease Associations
Set type: disease
Association: gene-disease associations curated from genetic association studies
Measurement: genetic association by data aggregation from genome-wide association and other genetic association studies

Genes (44):
- DPYSL5 (dihydropyrimidinase like 5)
- S1PR1 (sphingosine-1-phosphate receptor 1)
- HIF1A (hypoxia inducible factor 1 subunit alpha)
- CD38 (CD38 molecule)
- MMP9 (matrix metallopeptidase 9)
- TIMP1 (TIMP metallopeptidase inhibitor 1)
- ALB (albumin)
- IL6ST (interleukin 6 cytokine family signal transducer)
- CNTNAP2 (contactin associated protein 2)
- NCOA5 (nuclear receptor coactivator 5)
- LAMC2 (laminin subunit gamma 2)
- CALR (calreticulin)
- USP16 (ubiquitin specific peptidase 16)
- IGLON5 (IgLON family member 5)
- P2RX4 (purinergic receptor P2X 4)
- CSF2 (colony stimulating factor 2)
- IL6 (interleukin 6)
- AQP4 (aquaporin 4)
- S100A11 (S100 calcium binding protein A11)
- GFAP (glial fibrillary acidic protein)
- TRIM21 (tripartite motif containing 21)
- ASF1A (anti-silencing function 1A histone chaperone)
- NEK7 (NIMA related kinase 7)
- NLRP3 (NLR family pyrin domain containing 3)
- ENO1 (enolase 1)
- TRPV1 (transient receptor potential cation channel subfamily V member 1)
- IL17A (interleukin 17A)
- GRIN1 (glutamate ionotropic receptor NMDA type subunit 1)
- RMDN2 (regulator of microtubule dynamics 2)
- GABBR1 (gamma-aminobutyric acid type B receptor subunit 1)
- LRPPRC (leucine rich pentatricopeptide repeat containing)
- CRTC2 (CREB regulated transcription coactivator 2)
- DUSP4 (dual specificity phosphatase 4)
- CCL20 (C-C motif chemokine ligand 20)
- ARMC5 (armadillo repeat containing 5)
- MOG (myelin oligodendrocyte glycoprotein)
- TSHR (thyroid stimulating hormone receptor)
- DPP6 (dipeptidyl peptidase like 6)
- SMUG1 (single-strand-selective monofunctional uracil-DNA glycosylase 1)
- GAD2 (glutamate decarboxylase 2)
- GAD1 (glutamate decarboxylase 1)
- S100A6 (S100 calcium binding protein A6)
- AKR1B1 (aldo-keto reductase family 1 member B)
- LGI1 (leucine rich glioma inactivated 1)

Link: https://www.disgenet.org/browser/0/1/0/C0393639
